Gene list: MP_ABNORMAL_RENAL_GLOMERULAR_FILTRATION_RATE
Species: Mus musculus
Database: MSigDB 2026.2.Mm, Mammalian Phenotype Ontology
Description: anomaly in the rate of the process in which plasma is filtered through the glomerular membrane, which consists of capillary endothelial cells, the basement membrane, and epithelial cells; the glomerular filtrate is the same as plasma except it has no significant amount of protein
Exact source: MP:0002847

Members (25):
Ermp1, Sgk1, Ptpro, Mas1, Crim1, Slc4a5, Vegfa, Adcy3, Kcnj1, Ins2, Cybb, Col4a3, Gata5, Parp1, Umod, Fxyd4, Myo1e, Clcnkb, Ptgs1, Kcnmb1, Abcg2, Hnf1a, Ren1, Ptgs2, Lgmn
